Organism: Caenorhabditis elegans
Source: Gene Ontology annotations
Aspect: biological process
Evidence codes: IBA biological aspect of ancestor

Genes annotated directly (2):
- alh-1: involved in, IBA
- alh-2: involved in, IBA

Further genes annotated to more specific terms (7):
- adh-5 (Alcohol dehydrogenase class-3)
- agxt-1 (Alanine--glyoxylate aminotransferase)
- djr-1.1 (Glutathione-independent glyoxalase DJR-1.1)
- djr-1.2 (Glutathione-independent glyoxalase DJR-1.2)
- T09B4.8 (Alanine--glyoxylate aminotransferase 2, mitochondrial)
- Y17G7B.3 (hydroxyacylglutathione hydrolase)
- Y48G10A.1 (S-formylglutathione hydrolase)

GO term: aldehyde catabolic process
The chemical reactions and pathways resulting in the breakdown of aldehydes, any organic compound with the formula R-CH=O.
Identifier: GO:0046185
Synonyms: aldehyde breakdown; aldehyde catabolism; aldehyde degradation
Parent terms: is a aldehyde metabolic process; is a catabolic process
Child terms with annotated genes: glyoxylate catabolic process (2); formaldehyde catabolic process (2); methylglyoxal catabolic process (3)
